NDUFB6 (Homo sapiens): relations recorded in curated interaction databases

NDUFB6 interacts with ABCB7 (BioGRID) [PMID 22939629]; APP (BioGRID) [PMID 21832049]; ATF2 (BIND) [PMID 15546613]; CREB3 (IntAct/BioGRID) [PMID 21516116, 31515488]; CRELD1 (BioGRID) [PMID 33961781]; DDX39A (BioGRID) [PMID 32393512]; DNAJC30 (BioGRID) [PMID 33961781]; E2F1 (BIND) [PMID 11799067]; E2F4 (BIND) [PMID 11799067, 15525513, 15782160]; EMC3 (BioGRID) [PMID 35271311]; ERGIC3 (IntAct/BioGRID) [PMID 32296183]; FUT1 (IntAct/BioGRID) [PMID 28514442, 33961781]; GALNT6 (IntAct/BioGRID) [PMID 28514442]; GAPDH (IntAct/BioGRID) [PMID 30021884]; GJA8 (BioGRID) [PMID 33961781]; HSCB (IntAct/BioGRID) [PMID 28380382]; IKBIP (BioGRID) [PMID 22939629]; JUN (BIND) [PMID 15546613]; MAX (BIND) [PMID 12808131]; MECP2 (BIND) [PMID 14633992]; MPV17 (BioGRID) [PMID 22939629]; MRPS28 (BioGRID) [PMID 22939629]; MYC (BIND) [PMID 12808131]; NCOR1 (BIND) [PMID 15729358]; NCOR2 (BIND) [PMID 15729358].
NDUFB6 interacts with NDUFA1 (BioGRID) [PMID 33961781]; NDUFA11 (IntAct/BioGRID) [PMID 24344204]; NDUFA12 (IntAct/BioGRID) [PMID 24344204]; NDUFA13 (BioGRID) [PMID 22939629]; NDUFA6 (IntAct) [PMID 12611891]; NDUFA7 (BioGRID) [PMID 33961781]; NDUFA8 (IntAct/BioGRID) [PMID 26186194, 28514442, 33961781]; NDUFA9 (BioGRID) [PMID 33961781]; NDUFAF1 (IntAct) [PMID 17557076]; NDUFB11 (IntAct/BioGRID) [PMID 28514442, 33961781]; NDUFB3 (BioGRID) [PMID 33961781]; NDUFB5 (IntAct/BioGRID) [PMID 28514442, 33961781]; NDUFB7 (BioGRID) [PMID 31536960, 33961781]; NDUFC2 (BioGRID) [PMID 33961781]; NDUFS3 (IntAct/BioGRID) [PMID 18485875, 26186194, 28514442, 33961781]; NDUFS5 (IntAct/BioGRID) [PMID 24344204, 33961781]; NDUFS6 (IntAct/BioGRID) [PMID 28514442, 33961781]; NDUFS7 (IntAct/BioGRID) [PMID 28514442]; NDUFV1 (BioGRID) [PMID 22939629]; NDUFV2 (BioGRID) [PMID 33961781]; NDUFV3 (BioGRID) [PMID 33961781]; PIAS2 (BIND) [PMID 15580267]; PLEKHA4 (BioGRID) [PMID 31091453]; POLR2A (BIND) [PMID 15899964]; PON1 (IntAct/BioGRID) [PMID 28514442].
NDUFB6 interacts with RBL2 (BIND) [PMID 15525513]; SDHB (BioGRID) [PMID 22939629]; SNCA (BioGRID) [PMID 18614564]; SNX17 (BioGRID) [PMID 35271311]; TAF1 (BIND) [PMID 12808131, 15899964]; TIMMDC1 (IntAct/BioGRID) [PMID 24344204]; TMBIM4 (IntAct) [PMID 17353931]; TMEM192 (BioGRID) [PMID 33545068]; TNIP2 (BioGRID) [PMID 27609421]; TPT1 (BioGRID) [PMID 28846114]; YIPF3 (IntAct/BioGRID) [PMID 28514442, 33961781]; YME1L1 (BioGRID) [PMID 22262461].
NDUFB6 is affected by FAD (IntAct) [PMID 14681455, 16756485, 16828051, 24344204, 30030361]; FMN(3-) (IntAct) [PMID 14681455, 16756485, 16828051, 24344204, 30030361]; Fe2S2 iron-sulfur cluster (IntAct) [PMID 14681455, 16756485, 16828051, 24344204, 30030361]; Fe4S4 iron-sulfur cluster (IntAct) [PMID 14681455, 16756485, 16828051, 24344204, 30030361]; iron-sulfur cluster (IntAct) [PMID 14681455, 16756485, 16828051, 24344204, 30030361].
NDUFB6 is in a complex with MT-ND1 (IntAct/CORUM) [PMID 12611891, 12941961, 14681455, 16756485, 16828051, 17557076 and 2 more]; MT-ND2 (IntAct/CORUM) [PMID 12611891, 14681455, 16756485, 16828051, 24344204, 30030361]; MT-ND3 (IntAct/CORUM) [PMID 12611891, 14681455, 16756485, 16828051, 24344204, 30030361]; MT-ND4 (IntAct/CORUM) [PMID 14681455, 15317750, 16756485, 16828051, 24344204, 30030361]; MT-ND4L (IntAct/CORUM) [PMID 12611891, 14681455, 16756485, 16828051, 24344204, 30030361]; MT-ND5 (IntAct/CORUM) [PMID 12611891, 14681455, 15317750, 16756485, 16828051, 24344204 and 1 more]; MT-ND6 (IntAct/CORUM) [PMID 12611891, 14681455, 16756485, 16828051, 24344204, 30030361]; NDUFA1 (IntAct/CORUM) [PMID 12611891, 14681455, 16756485, 16828051, 24344204, 30030361]; NDUFA10 (IntAct/CORUM) [PMID 12611891, 14681455, 16756485, 16828051, 24344204, 30030361]; NDUFA11 (IntAct/CORUM) [PMID 12611891, 14681455, 16756485, 16828051, 24344204, 30030361]; NDUFA12 (IntAct/CORUM) [PMID 12611891, 14681455, 16756485, 16828051, 24344204, 30030361]; NDUFA13 (IntAct/CORUM) [PMID 12611891, 14681455, 16756485, 16828051, 24344204, 30030361]; NDUFA2 (IntAct/CORUM) [PMID 12611891, 12941961, 14681455, 16756485, 16828051, 24344204 and 1 more]; NDUFA3 (IntAct/CORUM) [PMID 12611891, 14681455, 16756485, 16828051, 24344204, 30030361]; NDUFA4 (CORUM) [PMID 12611891, 15317750]; NDUFA5 (IntAct/CORUM) [PMID 12611891, 14681455, 16756485, 16828051, 24344204, 30030361]; NDUFA6 (IntAct/CORUM) [PMID 12611891, 12941961, 14681455, 16756485, 16828051, 17557076 and 2 more]; NDUFA7 (IntAct/CORUM) [PMID 12611891, 14681455, 16756485, 16828051, 24344204, 30030361]; NDUFA8 (IntAct/CORUM) [PMID 12611891, 14681455, 16756485, 16828051, 24344204, 30030361]; NDUFA9 (IntAct/CORUM) [PMID 12611891, 12941961, 14681455, 16756485, 16828051, 17557076 and 2 more]; NDUFAB1 (IntAct/CORUM) [PMID 12611891, 14681455, 15317750, 16756485, 16828051, 24344204 and 1 more]; NDUFAF1 (CORUM) [PMID 17557076]; NDUFB1 (IntAct/CORUM) [PMID 12611891, 14681455, 15317750, 16756485, 16828051, 24344204 and 1 more]; NDUFB10 (IntAct/CORUM) [PMID 12611891, 14681455, 15317750, 16756485, 16828051, 24344204 and 1 more]; NDUFB11 (IntAct/CORUM) [PMID 12611891, 14681455, 15317750, 16756485, 16828051, 24344204 and 1 more].
NDUFB6 is in a complex with NDUFB2 (IntAct/CORUM) [PMID 12611891, 14681455, 15317750, 16756485, 16828051, 24344204 and 1 more]; NDUFB3 (IntAct/CORUM) [PMID 12611891, 14681455, 15317750, 16756485, 16828051, 24344204 and 1 more]; NDUFB4 (IntAct/CORUM) [PMID 12611891, 14681455, 15317750, 16756485, 16828051, 24344204 and 1 more]; NDUFB5 (IntAct/CORUM) [PMID 12611891, 14681455, 15317750, 16756485, 16828051, 24344204 and 1 more]; NDUFB7 (IntAct/CORUM) [PMID 12611891, 14681455, 15317750, 16756485, 16828051, 24344204 and 1 more]; NDUFB8 (IntAct/CORUM) [PMID 12611891, 14681455, 15317750, 16756485, 16828051, 24344204 and 1 more]; NDUFB9 (IntAct/CORUM) [PMID 12611891, 14681455, 15317750, 16756485, 16828051, 24344204 and 1 more]; NDUFC1 (IntAct/CORUM) [PMID 12611891, 14681455, 16756485, 16828051, 24344204, 30030361]; NDUFC2 (IntAct/CORUM) [PMID 12611891, 14681455, 15317750, 16756485, 16828051, 24344204 and 1 more]; NDUFS1 (IntAct/CORUM) [PMID 12611891, 14681455, 16756485, 16828051, 24344204, 30030361]; NDUFS2 (IntAct/CORUM) [PMID 12611891, 12941961, 14681455, 16756485, 16828051, 24344204 and 1 more]; NDUFS3 (IntAct/CORUM) [PMID 12611891, 12941961, 14681455, 16756485, 16828051, 17557076 and 2 more]; NDUFS4 (IntAct/CORUM) [PMID 12611891, 12941961, 14681455, 16756485, 16828051, 24344204 and 1 more]; NDUFS5 (IntAct/CORUM) [PMID 12611891, 12941961, 14681455, 16756485, 16828051, 24344204 and 1 more]; NDUFS6 (IntAct/CORUM) [PMID 12611891, 14681455, 16756485, 16828051, 24344204, 30030361]; NDUFS7 (IntAct/CORUM) [PMID 12611891, 12941961, 14681455, 16756485, 16828051, 17557076 and 2 more]; NDUFS8 (IntAct/CORUM) [PMID 12611891, 14681455, 16756485, 16828051, 24344204, 30030361]; NDUFV1 (IntAct/CORUM) [PMID 12611891, 14681455, 16756485, 16828051, 24344204, 30030361]; NDUFV2 (IntAct/CORUM) [PMID 12611891, 12941961, 14681455, 16756485, 16828051, 24344204 and 1 more]; NDUFV3 (IntAct/CORUM) [PMID 12611891, 14681455, 16756485, 16828051, 24344204, 30030361].